Organism: Rattus norvegicus
Source: Rat Genome Database disease ontology annotations
Evidence codes: ISO sequence orthology

Genes annotated directly (2):
- Amn (amnion associated transmembrane protein): ISO from ClinVar PMID:12590260
- Cubn (cubilin): ISO from ClinVar PMID:10080186

Further genes annotated to more specific terms (1):
- Cblif (cobalamin binding intrinsic factor)

Disease: Imerslund-Grasbeck Syndrome
Identifier: DOID:9006825
Synonyms: IGS
Parent terms: is a vitamin B12 deficiency; is a megaloblastic anemia; is a proteinuria; is a Malabsorption Syndromes
Child terms with annotated genes: Imerslund-Grasbeck Syndrome 1 (3); Imerslund-Grasbeck Syndrome 2 (1)
